Set: IFT74-AS1
Species: Homo sapiens
Database: Enrichr library lncHUB lncRNA Co-Expression
Set type: genes whose expression correlates most with the named gene across public RNA-seq samples
Resource: https://amp.pharm.mssm.edu/lnchub/

Genes (100):
ABHD1, ACYP2, ANKRD13C-DT, ARIH2OS, ATP6V0E2, ATPAF1, BLOC1S1, BOLA1, C11orf71, C19orf73, C2orf76, CDPF1, CLDND2, CNBD2, COA5, COPRS, CUEDC2, CUTA, CYB5D2, DCAKD, DCTN3, DHPS, DPM3, DRC11L, DTNA,
EID2B, ELAC1, ELP6, ENDOG, FAM229B, FBXO44, FIS1, FMC1, GABARAP, GABARAPL2, GCSH, GTF2H5, HEPACAM, HEPN1, HINT2, HSD11B1L, IFI27L1, KYAT1, LAMTOR4, LRTOMT, MBLAC1, MDP1, METRN, MICOS13, MRPL40,
MRPL53, MRPS14, MRPS28, MRPS33, NAA38, NDUFA2, NDUFAF8, NDUFB1, NDUFB6, NDUFS3, NPRL2, NUDT6, PARK7, PEX39, POMT1, POP5, PRADC1, RAB41, RNASEH2C, RPP25L, SAT2, SELENOK, SERF1A, SERF1B, SHISA4,
SLC35G6, SMDT1, SMIM11, SMIM11B, SPATA24, SRRM5, STKLD1, SURF1, TCEA2, TCTA, TMEM222, TMEM256, TMEM42, TSC22D4, TTC32, TXN2, TZMP1, UBE2D4, UCK1, UQCC5, UROD, VCF2, VOPP1, ZBED11, ZNF428
